Organism: Danio rerio
Source: Alliance of Genome Resources disease annotations
Evidence codes: IEA electronic annotation

Associated genes (2):
- epha2a (eph receptor A2 a): implicated via orthology, IEA based on EPHA2 (Hsa), Epha2 (Mmu)
- epha2b (eph receptor A2 b): implicated via orthology, IEA based on EPHA2 (Hsa), Epha2 (Mmu)

Disease: cataract 6 multiple types
A cataract that has material basis in heterozygous mutation in the EPHA2 gene on chromosome 1p36.
Identifier: DOID:0110229
Synonyms: age-cortical cataract 2; age-related cortical cataract 2; age-related cortical cataract 6; ARCC2; CTPP1; CTRCT6
Parent terms: is a autosomal dominant disease; is a cataract
